Drug targets in DrugBank (Homo sapiens), target genes, then the drug

AGTR2, AGTR1: Tasosartan
AGXT: 4-(2-AMINOPHENYL)-4-OXOBUTANOIC ACID
AGXT, CBS: Aminooxyacetic acid
AGXT, GPR18, GSS, ALAS2, GRIN2A, GLYATL2, GLYATL1, SHMT1, SHMT2, AGXT2, PIPOX, GLYAT, BAAT, GLRA2, GCAT, GLRB, GARS1, GATM, GNMT, GLRA1, GLRA3, ALAS1, GRIN3B, GRIN2C: Glycine
AGXT, ODC1, KYAT1, PYGM: N(6)-(pyridoxal phosphate)-L-lysine
AGXT, CBS, SARS1, SRR, SDS, SPTLC1, SPTLC2: Serine
AHCY: (1'R,2'S)-9-(2-Hydroxy-3'-Keto-Cyclopenten-1-yl)Adenine
AHCY: 3'-Oxo-Adenosine
AHCY: D-Eritadenine
AHR, PPP1CA: Cantharidin
AHR: Carbendazim
AHR: Diosmin
AHR: Indigo
AHR, DHODH, PTK2B: Leflunomide
AHR, SCN5A: Mexiletine
AHR: Tapinarof
AHSG, APOA2, APOA1, APOA4, APP, ITIH2, PON1, PPIA, GSN, NEIL2, SERPIND1, NEIL1, BDNF, APOBR, KRT10, AGT, RPSA, P4HB, C1QBP, C1QC, AZGP1, ACTN1, KRT8, GOT1, LDHA, CLEC3B, YWHAB, PTGES3, TUBA3C, APOC3, IGHG1, TF, RANBP1, SERPING1, APOD, ACTG1, CFL1, CLIC1, GPI, PGAM1, HSP90B1, SFPQ, PLG, TUBB, APCS, CYB5R3, HNRNPA2B1, HSP90AA1, IDH3A, AHCY, ACY1, UGDH, AKR1A1, GLRA1, HSPD1, PPBP, GSR, GSS, SERPINC1, TTR, EIF4A1, PEBP1, PARK7, IGHG4, HEPHL1, SERPINF1, F2, SERPINF2, PGLYRP2, SCO1, PSME1, IAPP, C4BPA, S100A4, ENO1, STIP1, C9, CLU, APOH, PRDX2, TAC3, CBX5, HNRNPL, H1-4, PDIA3, EIF6, GAPDH, S100A2, SERPINA7, KRT2, RACK1, HNRNPH1, KRT1, C5, HNRNPH3, APLP1, PKM, TKT, SRSF1, C1S, AFM, KRT9, HTT, EEF1A1, HSPA8, ANXA4, NME1, HSPA13, ANXA5, RPS2, SF3A2, B2M, H2BC8, IGFALS, LUM, LRG1, IGLL1, APOC2, SERPINE1, S100A8, HDGF, CFH, CFI, A1BG, HPR, C4B_2, KNG1, C3, VTN, PRDX6, PRDX1, APOE, SNCA, PRNP, HSPA5, CALR, IGKV3-20, HBA2, SERPINA1, HBB, SERPINA6, PGK1, C8B, SERPINA4: Copper
AIFM1: MCC
AK1, AK2, AK8: Bis(Adenosine)-5'-Pentaphosphate
AKR1A1, AKR1B1, AKR1B10, SIGMAR1: Tolrestat
AKR1B1: (2-{[(4-BROMO-2-FLUOROBENZYL)AMINO]CARBONYL}-5-CHLOROPHENOXY)ACETIC ACID
AKR1B1: (5-CHLORO-2-{[(3-NITROBENZYL)AMINO]CARBONYL}PHENOXY)ACETIC ACID
AKR1B1: (R)-minalrestat
AKR1B1: (S,R)-fidarestat
AKR1B1: 2-(3-((4,5,7-trifluorobenzo[d]thiazol-2-yl)methyl)-1H-pyrrolo[2,3-b]pyridin-1-yl)acetic acid
AKR1B1: 2-(CARBOXYMETHYL)-1-OXO-1,2-DIHYDRONAPHTHO[1,2-D]ISOTHIAZOLE-4-CARBOXYLIC ACID 3,3-DIOXIDE
AKR1B1: 3-[5-(3-nitrophenyl)thiophen-2-yl]propanoic acid
AKR1B1: 4-[3-(3-NITROPHENYL)-1,2,4-OXADIAZOL-5-YL]BUTANOIC ACID
AKR1B1: Alrestatin
AKR1B1: CP-744809
AKR1B1: Epalrestat
AKR1B1, AKR1B10: Fidarestat
AKR1B1: Gavorestat
AKR1B1: IDD552
AKR1B1: IDD594
AKR1B1: Inhibitor Idd 384
AKR1B1, HSD17B1, GLO1, ALOX15, CYP1B1, ALOX5, UGT3A1, AR: Kaempherol
AKR1B1: Lidorestat
AKR1B1: N-Acetylalanine
AKR1B1: QR-333
